# U4 snRNA binding (GO:0030621)

Organism: Homo sapiens
Source: miEAA, GO Annotations indirect mature

microRNAs (206):
hsa-let-7b-5p, hsa-let-7f-5p, hsa-let-7g-5p, hsa-miR-106b-5p, hsa-miR-10a-5p, hsa-miR-10b-5p, hsa-miR-1226-3p, hsa-miR-1233-5p, hsa-miR-1237-5p, hsa-miR-124-3p, hsa-miR-1247-3p, hsa-miR-1249-5p, hsa-miR-1273h-5p, hsa-miR-1277-5p, hsa-miR-1303, hsa-miR-1304-3p, hsa-miR-1307-3p, hsa-miR-130a-3p, hsa-miR-130b-3p, hsa-miR-142-3p, hsa-miR-1468-3p, hsa-miR-149-3p, hsa-miR-155-5p, hsa-miR-16-5p, hsa-miR-17-5p,
hsa-miR-185-3p, hsa-miR-1915-3p, hsa-miR-193b-3p, hsa-miR-197-3p, hsa-miR-199a-3p, hsa-miR-199b-3p, hsa-miR-20a-5p, hsa-miR-20b-5p, hsa-miR-2115-3p, hsa-miR-23b-3p, hsa-miR-2467-3p, hsa-miR-301a-3p, hsa-miR-301b-3p, hsa-miR-302a-3p, hsa-miR-302b-3p, hsa-miR-302c-3p, hsa-miR-302d-3p, hsa-miR-302e, hsa-miR-30b-3p, hsa-miR-3129-5p, hsa-miR-3147, hsa-miR-3163, hsa-miR-3179, hsa-miR-3189-5p, hsa-miR-3202,
hsa-miR-323a-5p, hsa-miR-324-5p, hsa-miR-342-5p, hsa-miR-34a-5p, hsa-miR-3660, hsa-miR-3666, hsa-miR-3689a-3p, hsa-miR-3689b-3p, hsa-miR-3689c, hsa-miR-3714, hsa-miR-372-3p, hsa-miR-373-3p, hsa-miR-377-5p, hsa-miR-378a-5p, hsa-miR-383-3p, hsa-miR-3910, hsa-miR-4252, hsa-miR-4256, hsa-miR-4279, hsa-miR-4284, hsa-miR-4295, hsa-miR-4323, hsa-miR-4425, hsa-miR-4426, hsa-miR-4433a-3p,
hsa-miR-4433b-3p, hsa-miR-4438, hsa-miR-4447, hsa-miR-4472, hsa-miR-4476, hsa-miR-4488, hsa-miR-4503, hsa-miR-450b-3p, hsa-miR-4510, hsa-miR-4525, hsa-miR-4526, hsa-miR-454-3p, hsa-miR-4638-5p, hsa-miR-4640-5p, hsa-miR-4647, hsa-miR-4651, hsa-miR-4662b, hsa-miR-4664-5p, hsa-miR-4675, hsa-miR-4697-5p, hsa-miR-4716-3p, hsa-miR-4720-3p, hsa-miR-4726-3p, hsa-miR-4726-5p, hsa-miR-4728-5p,
hsa-miR-4733-3p, hsa-miR-4741, hsa-miR-4768-3p, hsa-miR-4772-3p, hsa-miR-4786-3p, hsa-miR-4789-3p, hsa-miR-484, hsa-miR-486-3p, hsa-miR-498-5p, hsa-miR-5001-3p, hsa-miR-5010-5p, hsa-miR-506-3p, hsa-miR-5089-5p, hsa-miR-519a-3p, hsa-miR-519b-3p, hsa-miR-519c-3p, hsa-miR-519d-3p, hsa-miR-520a-3p, hsa-miR-520b-3p, hsa-miR-520c-3p, hsa-miR-520d-3p, hsa-miR-520e-3p, hsa-miR-548aj-5p, hsa-miR-548ao-5p, hsa-miR-548aw,
hsa-miR-548ax, hsa-miR-548c-3p, hsa-miR-548f-5p, hsa-miR-548g-5p, hsa-miR-548x-5p, hsa-miR-5585-5p, hsa-miR-5586-3p, hsa-miR-5588-3p, hsa-miR-5680, hsa-miR-5692b, hsa-miR-5692c, hsa-miR-6079, hsa-miR-608, hsa-miR-6086, hsa-miR-6124, hsa-miR-6127, hsa-miR-6129, hsa-miR-6130, hsa-miR-6133, hsa-miR-619-5p, hsa-miR-6504-3p, hsa-miR-6507-3p, hsa-miR-6513-5p, hsa-miR-655-5p, hsa-miR-671-5p,
hsa-miR-6719-3p, hsa-miR-6728-5p, hsa-miR-6730-3p, hsa-miR-6736-3p, hsa-miR-6737-5p, hsa-miR-6741-3p, hsa-miR-6747-5p, hsa-miR-6751-5p, hsa-miR-6752-5p, hsa-miR-6756-5p, hsa-miR-6758-5p, hsa-miR-6764-5p, hsa-miR-6766-5p, hsa-miR-6778-3p, hsa-miR-6778-5p, hsa-miR-6779-5p, hsa-miR-6780a-5p, hsa-miR-6782-5p, hsa-miR-6785-5p, hsa-miR-6791-3p, hsa-miR-6792-5p, hsa-miR-6794-5p, hsa-miR-6797-5p, hsa-miR-6798-5p, hsa-miR-6799-5p,
hsa-miR-6803-5p, hsa-miR-6807-5p, hsa-miR-6812-5p, hsa-miR-6819-5p, hsa-miR-6828-5p, hsa-miR-6829-3p, hsa-miR-6835-5p, hsa-miR-6836-3p, hsa-miR-6840-3p, hsa-miR-6842-5p, hsa-miR-6846-5p, hsa-miR-6848-5p, hsa-miR-6856-3p, hsa-miR-6856-5p, hsa-miR-6873-5p, hsa-miR-6876-5p, hsa-miR-6883-5p, hsa-miR-6887-3p, hsa-miR-6890-3p, hsa-miR-6890-5p, hsa-miR-7106-5p, hsa-miR-7110-5p, hsa-miR-7151-3p, hsa-miR-759, hsa-miR-766-5p,
hsa-miR-769-3p, hsa-miR-876-3p, hsa-miR-877-3p, hsa-miR-92a-2-5p, hsa-miR-92a-3p, hsa-miR-93-5p
